Compound: NPS-2143
Species: Homo sapiens
Database: DSigDB
Evidence: ChEMBL activity

Targets (1):
- KCNH2 (potassium voltage-gated channel subfamily H member 2)
